# total anomalous pulmonary venous connection, intracardiac

Organism: Mus musculus
Source: Mouse Genome Informatics, Mammalian Phenotype annotations of single-gene genotypes

the pulmonary veins connect directly to the right side of heart (eg, coronary sinus or directly to the right atrium) instead of the left atrium

Genes whose perturbation gives this phenotype (2):
- b2b2736Clo: b2b2736Clo/b2b2736Clo
- Cfc1 (cryptic, EGF-CFC family member 1): Cfc1<b2b2736.1Clo>/Cfc1<b2b2736.1Clo>

Identifier: MP:0010443
Synonyms: TAPVC, Type 2 (cardiac)
Parent terms: is a total anomalous pulmonary venous connection
